microRNA set: GO0042311 vasodilation
Species: Rattus norvegicus
Database: miEAA, miRWalk GO mature

microRNAs (1):
rno-miR-145-5p
